Organism: Mus musculus
Source: miEAA, NPInter mature

microRNAs (2):
- mmu-miR-362-5p
- mmu-miR-500-3p

microRNA set: 4933407K13Rik
